Relations of Homo sapiens OGFOD2 in curated interaction databases, through Pathway Commons

OGFOD2 interacts with CASP6 (IntAct) [PMID 32814053]; COQ8A (IntAct) [PMID 32814053]; EEF1G (IntAct/BioGRID/HPRD) [PMID 16169070]; HIP1 (IntAct) [PMID 32814053]; HNF4A (BIND) [PMID 14988562]; KAT5 (IntAct/BioGRID/HPRD) [PMID 16169070]; KIN (BioGRID) [PMID 35831314]; LAMP2 (IntAct) [PMID 32814053]; MOV10 (BioGRID) [PMID 22658674]; PRPF40A (IntAct) [PMID 32814053]; RAN (IntAct) [PMID 32814053]; TRIM55 (IntAct/BioGRID) [PMID 31391242]; TRIM63 (BioGRID) [PMID 31391242].